Organism: Homo sapiens
Source: ChEA3 tissue library, skin
Content: genes co-expressed with the factor in samples of this tissue

Co-expressed genes (300):
RPS12P2 ZNF771 ATP6V1G1P4 CENPBD2P RP11-38C17.1 RP11-1012A1.7 DDX11L16 KRT18P20 MEAF6P1 KRT18P45 KRT18P49 MRPS21P6 PIP4P1 FXN KRT18P43 MYL10 ANO3 RP11-463M14.1 RP13-15M17.1 KRT18P27 SPDYE17 CARD9 CTD-2179L22.1 RTL5 AC009474.2
RP11-777B9.4 BIN3 AP5S1 GAGE12B P3H1 RTL8C RBM22 CTD-2583A14.10 F10 MXRA8 CREB3L1 MAGED1 CTD-2521M24.13 LGALS1 RPL29P25 NUMBL HLCS PPP1R3G SEPTIN11 PSG6 PRKCA GPATCH1 RP11-1079K10.1 LOXL1 DHRS4L2
RP4-778K6.1 APOH SLC35C1 PLEKHG2 TMEM80 FAIM2 AMPD2 PIN4 GALNT6 CHST14 GAPDHP71 COL13A1 AHRR TGFB1I1 RAI14 LY6G5C SPOCD1 COMT TPM2 RPL12P47 NAA38 EPS8 MICU1 TBC1D24 ODCP
CTD-2547L16.3 KB-1247B1.1 SEC24D CAMK1 RP11-114H7.1 CCDC157 DAB2 PRR16 PARVA TWIST2 RP1-241P17.4 RPL21P75 RPL27AP SEC31A NUDCD3 MAP1A SNAI1 CTD-2619J13.1 RP11-174N3.4 XXBAC-BCX105G6.12 SERPINB6 TUBG2 RP1-190J20.2 U47924.6 RP11-745O10.4
UNGP1 NID2 HS3ST3A1 TICAM2 ALMS1P1 FAM114A1 ENKD1 MYADM GMPPA CYP17A1 IDUA RPL21P24 PXYLP1 ALDH3B1 HECW1 APBA3 TCEAL3 MOV10L1 EIF4A1P4 RP5-1099D15.1 CD99 PNLIPP1 CLEC17A RPL7P13 SH3RF1
RP11-531F16.3 PSMG1 RPL10P14 LOXL2 FBXL7 EEF1DP1 CD248 PCOLCE RP11-146N23.1 RP11-254G11.1 PTMAP6 TOX2 DSCR8 DNAJC22 CSMD2 MCTS1 C16orf95 CALU RPL7P12 KDELR3 TUBD1 SGCB PDGFRA MYL9 CCDC127
CTIF ZDHHC8BP SELENOM RPL7P37 AIFM2 POLR2L GALK1 CLIP3 SIGLEC16 RP11-339B9.1 AP000936.5 BHMT2 GPX8 TSHZ3 RP11-381E24.1 GLIS3 PKIG AC009961.5 CDC42EP3 ANXA2P3 FKBP2 HSD3B7 AL365202.1 RTL3 ATP5F1EP2
RP11-381E24.4 TSPAN5 DLGAP4 RPSAP53 WNT5B PDCD6IPP2 AL021546.6 CDKL3 GS1-164F24.1 PTCHD3P1 RECK RP11-341N2.5 RP11-543B16.1 TADA3 RPL39P36 MTCO3P15 FKBP14 RP11-144L1.8 MXRA7 YIPF5 ST13P11 TMEM119 DPRXP3 BST1 GOLGA2P9
SLAMF6 OLFML3 ADGRB2 GBE1 S100A4 RP11-22B23.2 ANKRD23 RPL7P10 VAMP5 RP1-37M3.8 FTLP2 CALD1 MGLL PLIN3 VPS9D1 RP5-860F19.8 MFAP2 VPS39 CDH11 RAPSN ZNF35 SEMA4F MOCS2 PLOD1 SIPA1L1
SVOP EMC4 ADAM5 YIPF3 NPHS1 FOXF2 FOXN3P1 NDRG3 RP11-566K19.12 MRPL33 IKBIP DAP AC018867.1 GLRXP3 BAG2 ZNF707 TEDDM1 SYNC RP11-648O15.1 RUNX1T1 FKBP11 SERPINH1 MRGPRF FAM20C LUZP4P1
PDE4A FLJ42102 AC011380.8 IFITM2 ADAMTS2 PDLIM7 CKLF-CMTM1 ANTXR1 SWSAP1 STMND1 ILK PAMR1 SCUBE3 SNRPC SPCS2P4 JCAD MMP2 PRDX1P1 TBX15 PRKG1 OPN1SW ADAM12 PRXL2C FERMT2 POLN
RP1-315G1.1 RP11-804M7.1 ITGA5 KCNN2 LIN7A SLC6A16 SPRED3 RP11-142L4.2 RPL21P17 ORAI3 ID2 CKAP4 CPNE1 CTC-543D15.1 ALPK2 MICB ARNT2 KLF17 SSC5D KANK2 NID1 RP11-466F5.6 MSANTD1 RP11-175P13.3 EFEMP2

Transcription factor: GLIS1 (GLIS family zinc finger 1)
